obstetric labor, premature
Homo sapiens, Harmonizome dataset GAD Gene-Disease Associations

Set type: disease
Association: gene-disease associations curated from genetic association studies
Measurement: genetic association by data aggregation from genome-wide association and other genetic association studies

Genes (7):
- ADRB2 (adrenoceptor beta 2)
- TNF (tumor necrosis factor)
- IL1RN (interleukin 1 receptor antagonist)
- GSTT1 (glutathione S-transferase theta 1)
- IL6 (interleukin 6)
- GSTM1 (glutathione S-transferase mu 1)
- IL1B (interleukin 1 beta)
